ZNF829 (zinc finger protein 829)
Homo sapiens, ChEA3, GTEx co-expression library

Content: the 300 genes whose expression follows the factor's most closely across GTEx samples

Co-expressed genes (300):
MEX3C CCDC89 ZNF677 ACTRT3 RNF148 DDX20 TULP2 OR2H1 ALKBH3-AS1 TSSK4 KLHL10 COIL DSCR9 RGSL1 KIF2C ERICH2 HSF2BP NUP155 CDKN3 SUV39H2 ZFAND4 CALR3 TBC1D28 C11orf65 CCDC27
CFAP97D1 SMG7-AS1 ERVW-1 SUN3 LRRIQ3 SPATA3-AS1 FBXO24 EQTN SPACA1 GPR135 ODF2 ISG20L2 GARIN1B CCDC116 LYZL2 CIBAR1P2 ACRV1 TXNDC2 ZC3H11D SPMIP4 NUTM1 FAM186B SPATA31F1 NT5C1B TMCO2
CIMIP4 BTG4 CPA5 SPACA7 SPATA31G1 LYZL1 MISFA EFCAB6 CATSPERT TSKS LINC01095 TEKT5 SOX30 CCDC182 AKNAD1 ADAM21 AKR1E2 SUN5 SRRM5 IRGC DAB1-AS1 ADAM29 RFPL3S CHCT1 CSMD2-AS1
ADAM32 CNBD2 LYZL4 LINC00927 TEX38 LINC01471 CCDC185 SPESP1 PRSS54 IGSF11-AS1 LRRC74A SPA17 GTSF1L SPATA31D3 FTMT FAM221B GOLGA2P9 PHACTR2-AS1 DDI1 FNDC11 ACTL7B TMEM270 SAXO1 ACTL7A KDM4D
FIMP1 FAM217A LINC01304 PLCZ1 ZC3H14 GARIN5B PGK2 UBL4B RNF32 CATSPER4 CASC16 TBATA MARCHF10 IPO5 TBC1D21 CCDC87 SSMEM1 BOD1L2 ZNRF4 C9orf153 AKAP3 UBQLN3 TCP11 DNAJC5B SPACA4
IZUMO2 PFN4 SPATA31D1 PDCL2 LRRC18 SPATA31D5P CCT8L2 UBE2U CCIN SPATA19 FAM186A RNF133 CAGE1 TMEM210 SPMAP2 BANF2 ACTL10 SPACA3 PROCA1 TEKT3 HMGB4 TEX56P DBIL5P LINC02583 ACTRT2
CCDC70 TSACC TSBP1 WDR53 TSGA13 FNDC8 C16orf90 IQCF1 DEUP1 RGS22 ASB17 DRICH1 CCDC196 DCAF1 LINC00347 PP2D1 PACRG-AS2 PIH1D2 PABPC3 H1-7 NSUN4 TEX35 PAPOLB ADAD1 RNF151
LARGE-AS1 RPL39L IQCF3 GK2 SPATA42 CCDC54 TRIML1 CIMIP2A PIPSL PRR30 PPP1R2B GSG1 TMCO5A BAG5 CFAP184 TEX51 TTLL8 SPATA46 GARIN3 LINC00635 SLC9B1 CRISP2 TPD52L3 PPM1G TEX55
ST7-OT4 ROPN1B MAEL TEKTL1 LINC03156 C20orf141 ACRBP LCA5L KIF2B SPATA12 CABYR ROPN1 GALNTL5 RGPD4-DT PWRN2 SPATA31J1 MROH5 GAPDHS BPIFA3 DHX57 LINC00917 TTC29 C16orf96 OAZ3 SMCP
CEP295NL WBP2NL CCER1 FSCB TEX46 SLFNL1 IQCF2 FANCD2OS TMEM239 MSL3B LINC02901 DNAJB8 CLPB PRSS55 C1orf185 C9orf43 CCDC7 PHF7 GTSF1 ACTL9 CCDC63 C12orf42 C2orf42 TSSK1B ACSBG2
ODF1 LINC01676 C16orf95 TNP1 C16orf82 SPATA4 MEIOC TCP10L LINC01744 NUPR2 GOLGA6L7 PRSS37 LEMD1 YBX2 NKAPL TSPAN16 IL13 SMKR1 PDHA2 LINC01553 SAXO5 TTLL5 SPATA24 SPPL2C LEKR1
CCDC158 ERICH6 CDIPTOSP GGN ZBTB20 STARD13-AS C1orf56 PMFBP1 KCNU1 SPATA31H1 LINC01191 CBY2 TPPP2 PJVK CT62 SMIM2 PRC1-AS1 RNASE11 CATSPERZ RPL10L GARIN2 C10orf62 ABHD1 ZPBP PRRX2-AS1
